# MANEA

Organism: Homo sapiens
Source: Harmonizome dataset Pathway Commons Protein-Protein Interactions
Set type: interacting protein
Association: protein-protein associations from low-throughput or high-throughput protein-protein interaction data
Measurement: association by data aggregation

mannosidase, endo-alpha. N-glycosylation of proteins is initiated in the endoplasmic reticulum (ER) by the transfer of the preassembled oligosaccharide glucose-3-mannose-9-N-acetylglucosamine-2 from dolichyl pyrophosphate to acceptor sites on the target protein by an oligosaccharyltransferase complex. This core oligosaccharide is sequentially processed by several ER glycosidases and by an endomannosidase (E.C. 3.2.1.130), such as MANEA, in the Golgi. MANEA catalyzes the release of mono-, di-, and triglucosylmannose oligosaccharides by cleaving the alpha-1,2-mannosidic bond that links them to high-mannose glycans (Hamilton et al., 2005 [PubMed 15677381]).[supplied by OMIM, Sep 2008] (NCBI Entrez Gene Database, 79694)

Genes (4):
AMPH, DNM2, NRF1, UBC

Link: http://www.ncbi.nlm.nih.gov/gene/79694
